Organism: Homo sapiens
Source: miEAA, GO Annotations indirect mature

microRNAs (14):
hsa-miR-6875-3p, hsa-miR-130b-5p, hsa-miR-129-5p, hsa-miR-4753-3p, hsa-miR-2276-5p, hsa-miR-4659a-3p, hsa-miR-1248, hsa-miR-124-3p, hsa-miR-1237-3p, hsa-miR-4659b-3p, hsa-miR-6892-3p, hsa-miR-6868-3p, hsa-miR-4448, hsa-miR-6809-3p

microRNA set: bradykinin receptor activity (GO:0004947)
